myocytes
Homo sapiens, Harmonizome dataset GeneRIF Biological Term Annotations

Set type: biological term
Association: gene-biological term associations from literature-supported statements describing functions of genes
Measurement: association by literature curation

Genes (114):
ABCC5 ABCC8 ABCC9 ADRB1 ADRB2 ADRB3 AGT AGTR1 AKAP5 ATF3 CACNA1C CACNA1D CACNB2 CALM1 CASR CAV1 CAV3 CCL2 CDK9 CLCN3 COL1A1 CORIN CRAT CRP CTNNB1
CXCL8 DAXX DLG1 DMD DUX4L1 F8 FHL2 FKBP1B GATA4 GCG GJA1 GLUL GRK2 HCN2 HCN4 HIF1A HMGB1 IGF1R IKBKB JAK2 KCNA5 KCND3 KCNE1 KCNE2 KCNH2
KCNIP2 KCNK3 KCNN2 KCNQ1 KDR LATS2 LIF MAPK1 MEF2C MET MIR21 MKI67P1 MT2A MTTP MYH6 MYH7 MYOD1 NFKB1 NKX2-5 NOS1 NOTCH1 NPPA NPPB PAK1 PCNA
PDE1C PDE3A PPARGC1A PRKAA1 PRKAA2 PRKCI PRKCZ PRKD1 PTGDR2 PTGS1 PTGS2 RAPGEF3 RENBP RETN RYR2 S100A8 S100A9 SCN5A SNTA1 SRSF2 STAT3 STC1 STIM1 STK11 STX1A
TAGLN TBX5 TIMP1 TLR4 TNF TNNI1 TP53 TRIP10 TRPM7 TRPV4 TXN UBD VEGFA VGLL4
